Organism: Homo sapiens
Source: Harmonizome dataset PFOCR Pathway Figure Associations 2023
Set type: pathway

Genes (7):
- APAF1 (apoptotic peptidase activating factor 1)
- BAD (BCL2 associated agonist of cell death)
- BAX (BCL2 associated X, apoptosis regulator)
- BID (BH3 interacting domain death agonist)
- CXCL8 (C-X-C motif chemokine ligand 8)
- TNF (tumor necrosis factor)
- VEGFA (vascular endothelial growth factor A)

Gene list: PMC2776748__F1
A, Schematic diagram showing intra-cellular functions of the Bcl family of proteins (Pathway Figure Optical Character Recognition, )
Study: PMC2776748
Link: https://pfocr.wikipathways.org/figures/PMC2776748__F1.html
